microRNA set: RMRP
Species: Homo sapiens
Database: miEAA, NPInter mature

microRNAs (12):
hsa-miR-877-3p hsa-miR-501-3p hsa-miR-378c hsa-miR-328-3p hsa-miR-9-5p hsa-miR-744-3p hsa-miR-28-3p hsa-miR-147b-3p hsa-miR-199b-5p hsa-miR-502-5p hsa-miR-613 hsa-miR-219a-5p
